mitochondrial transcription factor activity
Macaca mulatta, Gene Ontology annotations

Interacting with the mitochondrial promoter DNA to modulate transcription by the mitochondrial RNA polymerase.

Identifier: GO:0034246
Synonyms: mitochondrial polymerase transcription factor activity; mitochondrial RNA polymerase binding promoter specificity activity; mitochondrial RNA polymerase core promoter proximal region sequence-specific DNA binding transcription factor activity; mitochondrial RNA polymerase core promoter sequence-specific DNA binding transcription factor activity; mitochondrial RNA polymerase transcription factor activity, sequence-specific DNA binding; mitochondrial sequence-specific DNA binding transcription factor activity
Parent terms: is a transcription regulator activity
Aspect: molecular function
Evidence codes: IBA biological aspect of ancestor; IEA electronic annotation

Genes annotated directly (4):
- FOXO3 (forkhead box O3): enables, IEA
- TFAM (transcription factor A, mitochondrial): enables, IBA; IEA
- TFB1M (transcription factor B1, mitochondrial): enables, IBA
- TFB2M (transcription factor B2, mitochondrial): enables, IBA; IEA
